GUGCAAA
Rattus norvegicus, miEAA, miRBase Seed family mature

microRNAs (2):
- rno-miR-19b-3p
- rno-miR-19a-3p
